Organism: Rattus norvegicus
Source: Gene Ontology annotations
Aspect: biological process
Evidence codes: ISO sequence orthology

Genes annotated directly (1):
- Fgfr2 (fibroblast growth factor receptor 2): acts upstream of or within, ISO

Further genes annotated to more specific terms (8):
- Ar (androgen receptor)
- Celsr1 (cadherin, EGF LAG seven-pass G-type receptor 1)
- Fgf10 (fibroblast growth factor 10)
- Gli2 (GLI family zinc finger 2)
- Nog (noggin)
- Tp63 (tumor protein p63)
- Vangl2 (VANGL planar cell polarity protein 2)
- Wnt5a (Wnt family member 5A)

GO term: lateral sprouting from an epithelium
The process in which a branch forms along the side of an epithelium.
Identifier: GO:0060601
Parent terms: is a morphogenesis of an epithelium; part of morphogenesis of a branching epithelium
Child terms with annotated genes: lateral sprouting involved in lung morphogenesis (2); prostatic bud formation (4); lateral sprouting involved in mammary gland duct morphogenesis (2)
